Organism: Rattus norvegicus
Source: Reactome, Enrichment Map gene sets
Note: members projected from human orthologs

Genes (66):
- Actr1a (actin related protein 1A)
- Akap9 (A-kinase anchoring protein 9)
- Alms1 (ALMS1, centrosome and basal body associated protein)
- Ccp110 (centriolar coiled-coil protein 110)
- Cdk1 (cyclin-dependent kinase 1)
- Cdk5rap2 (CDK5 regulatory subunit associated protein 2)
- Cep131 (centrosomal protein 131)
- Cep135 (centrosomal protein 135)
- Cep152 (centrosomal protein 152)
- Cep164 (centrosomal protein 164)
- Cep192 (centrosomal protein 192)
- Cep250 (centrosomal protein 250)
- Cep290 (centrosomal protein 290)
- Cep41 (centrosomal protein 41)
- Cep43 (centrosomal protein 43)
- Cep57 (centrosomal protein 57)
- Cep63 (centrosomal protein 63)
- Cep70 (centrosomal protein 70)
- Cep72 (centrosomal protein 72)
- Cep76 (centrosomal protein 76)
- Cep78 (centrosomal protein 78)
- Cetn2 (centrin 2)
- Ckap5 (cytoskeleton associated protein 5)
- Clasp1 (cytoplasmic linker associated protein 1)
- Cpap (centrosome assembly and centriole elongation protein)
- Csnk1d (casein kinase 1, delta)
- Csnk1e (casein kinase 1, epsilon)
- Dctn1 (dynactin subunit 1)
- Dctn2 (dynactin subunit 2)
- Dctn3l1 (dynactin 3-like 1)
- Dync1h1 (dynein cytoplasmic 1 heavy chain 1)
- Dync1i2 (dynein cytoplasmic 1 intermediate chain 2)
- Dynll1 (dynein light chain LC8-type 1)
- Haus1 (HAUS augmin-like complex, subunit 1)
- Haus4 (HAUS augmin-like complex, subunit 4)
- Haus5 (HAUS augmin-like complex, subunit 5)
- Haus6 (HAUS augmin like complex subunit 6)
- Haus7 (HAUS augmin-like complex, subunit 7)
- Haus8 (HAUS augmin-like complex, subunit 8)
- Hsp90aa1 (heat shock protein 90 alpha family class A member 1)
- Mapre1 (microtubule-associated protein, RP/EB family, member 1)
- Nde1 (nudE neurodevelopment protein 1)
- Nedd1 (NEDD1 gamma-tubulin ring complex targeting factor)
- Nek2l1 (NIMA (never in mitosis gene a)-related kinase 2-like 1)
- Ninl (ninein-like)
- Odf2 (outer dense fiber of sperm tails 2)
- Ofd1 (Ofd1 centriole and centriolar satellite protein)
- Pafah1b1 (platelet-activating factor acetylhydrolase 1b, regulatory subunit 1)
- Pcm1 (pericentriolar material 1)
- Pcnt (pericentrin)
- Plk1 (polo-like kinase 1)
- Plk4 (polo-like kinase 4)
- Ppp2r1a (protein phosphatase 2 scaffold subunit A alpha)
- Prkaca (protein kinase cAMP-activated catalytic subunit alpha)
- Prkar2b (protein kinase cAMP-dependent type II regulatory subunit beta)
- Sdccag8 (SHH signaling and ciliogenesis regulator SDCCAG8)
- Sfi1 (SFI1 centrin binding protein)
- Ssna1 (SS nuclear autoantigen 1)
- Tuba1a (tubulin, alpha 1A)
- Tuba4a (tubulin, alpha 4A)
- Tubb4a (tubulin, beta 4A class IVa)
- Tubb4b (tubulin, beta 4B class IVb)
- Tubb5 (tubulin, beta 5 class I)
- Tubg1 (tubulin, gamma 1)
- Ywhae (tyrosine 3-monooxygenase/tryptophan 5-monooxygenase activation protein, epsilon)
- Ywhag (tyrosine 3-monooxygenase/tryptophan 5-monooxygenase activation protein, gamma)

Pathway: Loss of proteins required for interphase microtubule organization from the centrosome
Identifier: R-RNO-380284.1
